S-methyl-5-thioribose-1-phosphate isomerase activity (GO:0046523)
Homo sapiens, miEAA, GO Annotations indirect mature

microRNAs (73):
- hsa-miR-122-5p
- hsa-miR-1234-3p
- hsa-miR-1267
- hsa-miR-1285-3p
- hsa-miR-1295b-5p
- hsa-miR-1298-3p
- hsa-miR-1307-3p
- hsa-miR-143-5p
- hsa-miR-154-3p
- hsa-miR-1827
- hsa-miR-1912-3p
- hsa-miR-194-3p
- hsa-miR-25-5p
- hsa-miR-3135b
- hsa-miR-3153
- hsa-miR-3187-5p
- hsa-miR-3652
- hsa-miR-367-5p
- hsa-miR-378g
- hsa-miR-3929
- hsa-miR-3934-5p
- hsa-miR-4252
- hsa-miR-4423-5p
- hsa-miR-4430
- hsa-miR-4478
- hsa-miR-4486
- hsa-miR-4638-5p
- hsa-miR-4649-3p
- hsa-miR-4668-5p
- hsa-miR-4722-5p
- hsa-miR-4730
- hsa-miR-4731-5p
- hsa-miR-4768-3p
- hsa-miR-4796-3p
- hsa-miR-485-3p
- hsa-miR-485-5p
- hsa-miR-487a-3p
- hsa-miR-504-3p
- hsa-miR-5089-5p
- hsa-miR-5189-5p
- hsa-miR-5192
- hsa-miR-539-3p
- hsa-miR-548az-5p
- hsa-miR-548t-5p
- hsa-miR-552-3p
- hsa-miR-5589-5p
- hsa-miR-5693
- hsa-miR-5698
- hsa-miR-5702
- hsa-miR-612
- hsa-miR-6124
- hsa-miR-619-5p
- hsa-miR-6499-3p
- hsa-miR-6501-5p
- hsa-miR-6504-3p
- hsa-miR-6506-5p
- hsa-miR-658
- hsa-miR-665
- hsa-miR-6733-5p
- hsa-miR-6735-3p
- hsa-miR-6739-5p
- hsa-miR-6746-5p
- hsa-miR-6771-5p
- hsa-miR-6807-5p
- hsa-miR-6808-5p
- hsa-miR-6860
- hsa-miR-6884-5p
- hsa-miR-6893-5p
- hsa-miR-7107-5p
- hsa-miR-7151-3p
- hsa-miR-7160-5p
- hsa-miR-744-3p
- hsa-miR-940
